periarterial fibroblasts of cortex
Mus musculus, Alliance of Genome Resources curated wild-type expression

Identifier: EMAPA:31426
Parent terms: part of renal cortical fibroblasts
Aspect: anatomical structure

Genes expressed here (13):
- Ifit1 (interferon-induced protein with tetratricopeptide repeats 1): (TS28, RNA in situ)
- Gsn (gelsolin): (TS28, RNA in situ)
- Mgp (matrix Gla protein): (TS28, RNA in situ)
- Cxcl12 (C-X-C motif chemokine ligand 12): (TS28, RNA in situ)
- Emilin1 (elastin microfibril interfacer 1): (TS28, RNA in situ)
- Serpinf1 (serine (or cysteine) peptidase inhibitor, clade F, member 1): (TS28, RNA in situ)
- Olfml3 (olfactomedin-like 3): (TS28, RNA in situ)
- Dcn (decorin): (TS28, RNA in situ)
- Loxl2 (lysyl oxidase-like 2): (TS28, RNA in situ)
- Cfh (complement component factor h): (TS28, RNA in situ)
- Prokr1 (prokineticin receptor 1): (TS28, RNA in situ)
- Kpna2 (karyopherin subunit alpha 2): (TS28, RNA in situ)
- Col6a1 (collagen, type VI, alpha 1): (TS28, RNA in situ)
